Organism: Escherichia coli K-12
Source: Gene Ontology annotations
Aspect: molecular function
Evidence codes: IBA biological aspect of ancestor; IMP mutant phenotype

Genes annotated directly (4):
- yegT (putative transporter YegT): enables, IBA
- nupG (nucleoside:H(+) symporter NupG): enables, IMP PMID:374403; IBA
- xapB (xanthosine:H(+) symporter XapB): enables, IBA
- nupC (nucleoside:H(+) symporter NupC): enables, IMP PMID:374403; IBA

GO term: cytidine transmembrane transporter activity
Enables the transfer of cytidine, cytosine riboside, from one side of a membrane to the other.
Identifier: GO:0015212
Parent terms: is a pyrimidine nucleoside transmembrane transporter activity
